Organism: Gallus gallus
Source: miEAA, miRBase Seed family mature

microRNAs (1):
- gga-miR-1651-5p

microRNA set: CUAAGAC
